Gene list: regulation of ATPase activity (GO:0043462)
Species: Saccharomyces cerevisiae
Database: YeastEnrichr library GO Biological Process 2018
Set type: genes annotated to a Gene Ontology biological process

Genes (10):
- HSP30 (Hsp30p)
- INH1 (ATPase inhibitor)
- PMP1 (proteolipid ATPase)
- PMP2 (proteolipid ATPase)
- SPP2 (spliceosome ATPase-activating subunit SPP2)
- SQS1 (Sqs1p)
- STF1 (ATPase-binding protein)
- SWA2 (auxilin-like protein SWA2)
- VFA1 (Vfa1p)
- YRA1 (RNA-binding protein YRA1)
